GO term: guanyl-nucleotide exchange factor activity
Species: Canis lupus familiaris
Database: Gene Ontology annotations
Description: Stimulates the exchange of GDP to GTP on a signaling GTPase, changing its conformation to its active form. Guanine nucleotide exchange factors (GEFs) act by stimulating the release of guanosine diphosphate (GDP) to allow binding of guanosine triphosphate (GTP), which is more abundant in the cell under normal cellular physiological conditions.
Identifier: GO:0005085
Synonyms: GDP-dissociation stimulator activity; GDS; GEF; guanyl-nucleotide release factor activity; guanyl-nucleotide releasing factor; Rho guanine nucleotide exchange factor
Parent terms: is a GTPase regulator activity
Aspect: molecular function
Evidence codes: IBA biological aspect of ancestor; IEA electronic annotation; ISS sequence or structural similarity

Genes annotated directly (8):
- ARHGEF2 (Rho/Rac guanine nucleotide exchange factor 2): enables, IEA; IBA; ISS
- DNMBP (dynamin binding protein): enables, IEA; IBA; ISS
- EIF2B5 (eukaryotic translation initiation factor 2B subunit epsilon): contributes to, IEA | enables, IEA; IBA
- MON2 (MON2 homolog, regulator of endosome-to-Golgi trafficking): enables, IBA
- RAPGEF2 (Rap guanine nucleotide exchange factor 2): enables, IEA; ISS; IBA
- RPGR (retinitis pigmentosa GTPase regulator): enables, ISS
- SEC61B (SEC61 translocon subunit beta): enables, IBA
- SMCR8 (SMCR8-C9orf72 complex subunit): contributes to, IEA

Genes annotated directly: enables, IEA; IBA (87):
ALS2 ARFGEF1 ARFGEF2 ARFGEF3 ARHGEF10 ARHGEF11 ARHGEF12 ARHGEF15 ARHGEF16 ARHGEF19 ARHGEF26 ARHGEF28 ARHGEF37 ARHGEF38 ARHGEF4 ARHGEF5 ARHGEF6 ARHGEF7 ARHGEF9 CYTH2 CYTH3 CYTH4 DENND5A DENND6A DENND6B
DOCK1 DOCK10 DOCK11 DOCK2 DOCK3 DOCK4 DOCK5 DOCK7 DOCK8 DOCK9 ECT2 FARP1 FARP2 FBXO8 FGD1 FGD2 FGD3 FGD4 FGD5 FGD6 GAPVD1 GBF1 IQSEC2 IQSEC3 KALRN
KNDC1 MCF2 MCF2L MCF2L2 NGEF PLEKHG1 PLEKHG2 PREX1 PSD PSD2 PSD3 RAB3IL1 RAB3IP RABIF RALGDS RALGPS2 RAPGEF1 RAPGEF3 RAPGEF5 RAPGEF6 RAPGEFL1 RASGEF1C RASGRF2 RASGRP1 RASGRP4
RGL1 RGL3 RIN1 RIN3 RINL SOS1 SOS2 SPATA13 TIAM2 VAV1 VAV2 VPS9D1

Genes annotated directly: enables, IBA; IEA (14):
A0A8I3PZX9 ANKRD27 DENND4A DENND4B DENND4C EEF1B2 EEF1D EIF2B3 MADD RANBP10 RIC8A RIC8B SBF1 SH3BP5L

Genes annotated directly: enables, IEA (80):
A0A8I3MV57, A0A8I3NQL9, A0A8I3NUL9, A0A8I3P779, A0A8I3PJH7, ABR, AKAP13, ALS2CL, ARHGEF1, ARHGEF10L, ARHGEF17, ARHGEF18, ARHGEF25, ARHGEF3, ARHGEF33, ARHGEF39, ARHGEF40, BCAR3, BCR, CCDC88A, CCDC88C, CYTH1, DENND10, DENND1A, DENND1B,
DENND1C, DENND2A, DENND2B, DENND2C, DENND3, DENND5B, DEPTOR, DIS3, DOCK6, ECT2L, EGF, EIF2B4, EPS8L3, HPS4, IQSEC1, ITSN2, LAMTOR1, LAMTOR2, LAMTOR4, LOC100685665, LOC119867035, MYCBP2, NET1, PCP2, PLCE1,
PLEKHG3, PLEKHG4, PLEKHG4B, PLEKHG5, PLEKHG6, PREB, PREX2, PSD4, RABGEF1, RALGPS1, RANGRF, RAP1GDS1, RAPGEF4, RASGEF1A, RASGEF1B, RASGRF1, RASGRP2, RASGRP3, RCC1, RCC1L, RGL2, RIN2, SBF2, SH2D3A, SH2D3C,
SH3BP5, SLC38A9, TIAM1, TRIO, VAV3

Genes annotated directly: contributes to, IBA | enables, IEA (6):
- A0A8I3PBX9
- LAMTOR5 (late endosomal/lysosomal adaptor, MAPK and MTOR activator 5)
- LOC102156380 (ragulator complex protein LAMTOR5-like)
- MON1A (MON1 homolog A, secretory trafficking associated)
- RGP1 (RGP1 homolog, RAB6A GEF complex partner 1)
- RIC1 (RIC1 homolog, RAB6A GEF complex partner 1)

Genes annotated directly: contributes to, IBA (7):
TRAPPC3 TRAPPC1 TRAPPC3L MON1B CCZ1 TRAPPC10 TRAPPC9

Genes annotated directly: contributes to, IBA; IEA | enables, IEA (4):
EIF2B2, EIF2B1, HPS1, C9orf72

Shown not to apply (1):
- FRMD7 (FERM domain containing 7): enables, IBA
